# PMC10236829-12885 2023 10961 MOESM4 ESM.pdf-21-NR3C1 NR3C1

Organism: Homo sapiens
Source: Enrichr library Rummagene transcription factors
Set type: gene sets mined from supplementary tables of open-access papers
Resource: https://rummagene.com/

Genes (17):
- LIF (LIF interleukin 6 family cytokine)
- ITGA3 (integrin subunit alpha 3)
- PTPN23 (protein tyrosine phosphatase non-receptor type 23)
- APOA4 (apolipoprotein A4)
- MBNL1 (muscleblind like splicing regulator 1)
- ENTPD5 (ectonucleoside triphosphate diphosphohydrolase 5)
- TRIM65 (tripartite motif containing 65)
- AMBP (alpha-1-microglobulin/bikunin precursor)
- AKR1C2 (aldo-keto reductase family 1 member C2)
- AKR1C3 (aldo-keto reductase family 1 member C3)
- NOS3 (nitric oxide synthase 3)
- AKR1C1 (aldo-keto reductase family 1 member C1)
- AKR1C4 (aldo-keto reductase family 1 member C4)
- ARID1A (AT-rich interaction domain 1A)
- CBX1 (chromobox 1)
- DDR1 (discoidin domain receptor tyrosine kinase 1)
- GALNT3 (polypeptide N-acetylgalactosaminyltransferase 3)

Study: PMC10236829
